Organism: Homo sapiens
Source: miEAA, GO Annotations indirect mature

microRNAs (1):
hsa-miR-335-5p

microRNA set: TRAF-mediated signal transduction (GO:0038008)
